Organism: Homo sapiens
Source: ChEA3 tissue library, lymphatic
Content: genes co-expressed with the factor in samples of this tissue

Co-expressed genes (300):
RAB30, ARID5B, COBLL1, FOXP1, REL, SWAP70, AFTPH, C12orf42, PRDM2, BCL11A, RAB21, TERF2, CD180, ZHX2, WFDC1, ZNF506, MARF1, TERB1, LRRC37A7P, AC010733.5, NSRP1, SETD2, BACH2, CHRAC1, CCDC174,
CCNI, AKAP6, PPTC7, PCF11, PRRC2C, BAZ1A, WHAMM, MGC2752, RP3-340H11.2, ETV6, GATAD2B, LRCH3, USP12, AL353898.1, PLEKHF2, RAP1A, PUS10, MEF2A, ZNF570, FRRS1L, ZC3H12D, TSHZ2, HLA-U, DDX18, TMEM52B,
MS4A2, MEF2C, HYPK, ZNF430, BCAS4, SLC25A21, PHACTR2P1, ELK4, CFAP107, KLK1, INSYN1, RPS2P45, IZUMO1, SPEN, TRIM38, IGKV1-6, IGHVII-44-3, ATP1B4, SAV1, ATP5MFP6, SESN3, MPIG6B, RPL32P1, SLC19A4P, RPLP2,
FAM221A, SAG, SETBP1, S1PR2, AC008686.1, TMEM130, EZR, CTD-2017C7.3, MRPS17P1, BEND5, SIPA1L1, CFAP97D1, TSPAN10, MOBP, JAM2, PNRC1, PIP5K1B, IGHVII-30-43, SRRM1, TMEM131, CHD7, TRPV3, RP5-1000K24.2, HLA-DRA, HIVEP1,
MBD4, RP1-34L19.1, IGHV2-26, HLA-DPB1, EIF3EP2, POGZ, FGF9, RASL10B, PRDM4, CCR7, BASP1, KMT2A, RP11-382D8.5, SCAF4, BNIP3P37, RP11-503N18.5, IGLV5-37, DNAJC19P5, PTPRO, BPTF, LMNTD1, BEND2, SNX2, LY86, RPP14,
RUBCNL, PDE6A, HVCN1, FBXL20, IGHVII-28-2, ITSN2, RBM22P2, HMGN1P2, P2RX5-TAX1BP3, EGR3, BOLL, NAP1L6P, USP24, PCDHA10, IGLV2-28, IFNLR1, HLA-DPA1, ST6GAL1, CD83, NECTIN4-AS1, RRAGC, CYP2F2P, GRK3, AC024060.1, ZNF793,
PRXL2C, FCHSD2, TUT4, SESTD1, FAM30C, ZNF639, IGLV9-49, TRIM72, NUAK2, ANKRD13A, NPAP1P3, SETD5, GID4, DDX50P1, RP11-534L6.3, GLYATL1B, CHD2, NOS1, NLRP4, RC3H1, KLF7, UPF2, LRRC37A5P, SERPINB9, SLC35E3,
CTC-539A10.7, WAC, PKNOX1, BRAF, RP11-386I23.1, AL354828.1, IGLJ3, LY9, SNX9, LRRD1, LARGE1, OR7E26P, GJC1, UTP6, KCNMB3, BTLA, ZNF791, PRR19, RPL21P135, YWHAQP5, RNMT, RP11-307A17.2, CD40, RP11-566K19.12, RPL29P25,
RP11-77H9.1, ATXN2, ZNF554, LAPTM5, DSE, BOD1L1, ZNF329, RUNDC1, ST18, CDK14, LDHBP1, KDM6B, FCAR, PCDHGA6, RP11-346I3.2, AC017078.1, NOL7, MXI1, LYRM7, AC074338.4, SLC6A16, ZFP42, KLF8, PSMD10P2, SYT17,
ZC3H8, AP000936.1, ATP6V0A2, PIAS1, NIN, AC073065.3, TNFRSF13C, FTLP6, MIOS, B4GALT1, RSRC2, RPS19P6, ZCCHC7, PPFIBP2, ZFP82, HSD17B13, IGKJ4, TNFAIP6, RP11-486A14.1, OLA1P3, CYRIA, MPHOSPH10, HLA-DQA1, IQCN, AC110926.4,
NCOA1, NSD3, KMT2E, CH17-224D4.2, CIBAR1P2, TRAJ32, RP11-209M4.1, AC012454.4, AC005086.1, ELF1, UBE2R2, RILPL1, ASH1L, IGLV2-5, AC131263.1, RNGTTP1, CIRSR, GPBP1, EGR2, IZUMO2, ZNF253, B3GNT6, SIAH2, ANKRD16, KRTAP9-6,
ZNF675, HAP1, SHOC2, NOM1, ZNF556, CDHR4, JMJD1C, SOD2, RP11-586D19.1, AC004824.1, AC004824.2, MAP3K9, PATL1, RP4-612B18.3, AC074019.2, TMEM192, RPS20P22, CYP4F8, KCNA7, IGKV1OR2-108, FRMPD1, LYPD5, CNOT4, PMCHL1, MIMS1

Transcription factor: EBF1 (EBF transcription factor 1)
